Organism: Xenopus tropicalis
Source: Gene Ontology annotations
Aspect: molecular function
Evidence codes: IBA biological aspect of ancestor; IEA electronic annotation

Genes annotated directly (1):
- prkacb (protein kinase cAMP-activated catalytic subunit beta): enables, IBA

Genes annotated directly: enables, IEA; IBA (7):
- man2a1 (mannosidase, alpha, class 2A, member 1)
- man2c1 (mannosidase, alpha, class 2C, member 1)
- man2b2 (mannosidase, alpha, class 2B, member 2)
- manea (mannosidase, endo-alpha)
- man2a2 (mannosidase, alpha, class 2A, member 2)
- man2b1 (mannosidase, alpha, class 2B, member 1)
- maneal (mannosidase, endo-alpha-like)

Further genes annotated to more specific terms (7):
- edem1
- edem2 (ER degradation enhancer, mannosidase alpha-like 2)
- edem3 (ER degradation enhancer, mannosidase alpha-like 3)
- man1a1 (mannosidase, alpha, class 1A, member 1)
- man1a2 (mannosidase, alpha, class 1A, member 2)
- man1b1 (mannosidase, alpha, class 1B, member 1)
- man1c1 (mannosidase, alpha, class 1C, member 1)

GO term: alpha-mannosidase activity
Catalysis of the hydrolysis of terminal, non-reducing alpha-D-mannose residues in alpha-D-mannosides.
Identifier: GO:0004559
Parent terms: is a mannosidase activity
Child terms with annotated genes: glycoprotein endo-alpha-1,2-mannosidase activity (2); mannosyl-oligosaccharide mannosidase activity (9)
